Organism: Homo sapiens
Source: ChEA3, ARCHS4 co-expression library
Content: the 300 genes whose expression follows the factor's most closely across public RNA-seq samples

Co-expressed genes (300):
UTRN, SMCHD1, SSH2, PCNX1, WNK1, LRRK2, SP1, WDFY3, EP300, LNPEP, DICER1, SORL1, MED13L, KDM7A, BLTP1, TRIP12, DDX17, IGF2R, ATP11B, TRANK1, SMG1, RNF169, AFF1, CBL, KMT2C,
EPB41, PTPRJ, DOCK8, VPS13D, NIN, NSD1, OSBPL8, MAP3K1, MXD1, WIPF1, BIRC6, HERC1, GVINP1, TCF20, MARF1, WDR26, ATM, MBNL1, HIPK1, MCL1, MBNL3, DOCK2, MACF1, TLR1, LYST,
RASSF2, SETX, TLR8, NIBAN1, KMT2D, BRWD3, MED13, KAT6A, TET2, ERBIN, ARFGEF1, CR1, SLC12A6, PLXNC1, UBR5, IQGAP1, CREBBP, SOS2, LRBA, MEGF9, MAP3K2, DYRK1A, TCP11L2, HECTD4, SMCR8,
DMXL1, CFLAR, FGL2, KDM3B, NCOA4, STRN, PTPRC, KDM2A, USP34, DOCK11, KLF13, MNDA, NUFIP2, TLR4, PTBP3, MARCHF8, FYB1, AKAP13, ADGRE3, VPS13C, GSK3B, ADAR, SPG11, SPOPL, TLR6,
TMEM154, ELK4, TXNIP, PANK3, MKRN1, HIPK3, ZBTB34, VPS13B, NOTCH2, SMG1P1, DENND11, TET3, USP32, DDX6, NFAT5, CTSS, ATG2B, NR2C2, DCAF12, RESF1, AHNAK, ANAPC11, PREX1, ROMO1, AHCTF1,
MYCBP2, ASXL2, ZNF217, NCOA1, PICALM, ARHGEF12, USP24, TRRAP, TUT7, GCA, SMARCA2, IQSEC1, FRY, RASSF3, TAOK1, APAF1, HELZ, NCKAP1L, STAT5B, AKNA, PPM1A, MTMR3, NDUFA13, VNN2, RNF213,
ZC3H11A, LYN, SNRPD2, ZBTB37, FOXO3, MAP3K5, HECTD1, JAK2, NDUFS5, HUWE1, POLR2L, RBM33, BACH1, NHP2, KAT2B, SNRPC, CCDC88C, FAM199X, RIPOR2, CNOT1, TLN1, UBR4, RALGAPA2, SYNE2, SEMA4D,
UBL5, XPO6, ELOB, ACAP2, MGAM, OGFRL1, DENND3, ALMS1, XRN1, NDUFA11, VCPIP1, PLCG2, UQCRQ, NAMPT, NHSL2, MRPL52, CUTA, NCF2, EVI2B, COX4I1, MRPL51, SRRM2, PAK2, IGHD1-1, IGHD1-14,
IGHD1-20, IGHD1-26, IGHD1-7, IGHD1OR15-1A, IGHD1OR15-1B, IGHD2-21, IGHD4-11, IGHD4-17, IGHD4-23, IGHD4-4, IGHD4OR15-4A, IGHD4OR15-4B, IGHD5-12, IGHD5-18, IGHD5-24, IGHD5-5, IGHD5OR15-5A, IGHD5OR15-5B, IGHD6-13, IGHD6-19, IGHD6-25, IGHD6-6, IGHD7-27, IGHVIII-22-2, TRBD1,
TRDD1, TRDD2, TRDD3, NMTRS-TGA3-1, TRIM60P10Y, UQCR11, TRMT112, ELOCP4, PTAR1, PBX2, SMAD4, KRTAP5-14P, CRYBG1, COX6A1, IKZF1, IGHD3OR15-3A, IGHD3OR15-3B, YWHAEP2, CHST15, SIRPB1, ELOCP13, INPP4A, CAB39, ARHGEF11, ARHGAP30,
TSPY21P, LCP1, LSM7, POLR2F, FPR2, STK4, SLC6A6, TIMM13, DMXL2, DIP2B, COX8A, PHF20L1, TNFRSF10C, CDKN1B, TSPY16P, ARHGAP25, SLC45A4, PSMB1, MTND3P3, TRAPPC10, APOL6, DNAJC13, PSMA7, NDUFB11, DDX60L,
VPS13A, NAIP, GLT1D1, MAPK14, BOD1L1, SCAF8, BANF1, PIK3CG, ARHGAP35, PIK3R1, HIVEP2, COX7A2, ELOCP9, BICRAL, UBR3, COX5B, MTMR10, IL6R, NBEAL2, IGHD2OR15-2A, IGHD2OR15-2B, DPYD, PHF21A, SYNE1, CDY8P

Transcription factor: NCOA2 (nuclear receptor coactivator 2)
